# regulation of oogenesis (GO:1905879)

Organism: Drosophila melanogaster
Source: FlyEnrichr library GO Biological Process GeneRIF Predicted zscore
Set type: genes predicted for the term from their co-expression with genes already linked to it

Genes (103):
Acf, Ada2b, ADD1, ago, alphaTub67C, asp, bam, BicD, BigH1, Blm, Brca2, bru1, cal1, Cbl, Cdk2, Cenp-C, CG6927, chif, chm, Cnot4, Cul1, cup, CycA, CycD, CycE,
CycJ, dco, Drep2, Duox, dup, E(bx), E23, elg1, Etl1, fs(1)M3, fs(1)N, Fs(2)Ket, G9a, gammaTub37C, Gem3, Girdin, gnu, Grip71, Grip84, grp, gus, gwl, hb, Hsf, Jabba,
Jarid2, Kdm5, Larp7, lok, lola, mahe, MAN1, mbt, Mcm10, me31B, mnb, msl-1, mtrm, Nadk1b, Nop60B, nopo, Nost, NSD, otu, ovo, pcs, phr6-4, PolD1, Pten, Ptp61F,
Ptp69D, Pxt, qin, raptor, rdx, retn, rig, rt, Set8, Sfmbt, skd, slmb, smg, SoYb, spd-2, spn-E, srl, Sse, ssp2, Tao, Tl, Top1, Topors, tral, vas,
wde, wisp, yem
